multiple spine synapse organization, single dendrite
Bos taurus, Gene Ontology annotations

A process that is carried out at the cellular level which results in the assembly, arrangement of constituent parts, or disassembly of a synapse between a multiple synapse bouton and a single dendrite.

Identifier: GO:0150090
Parent terms: is a multiple spine synapse organization
Aspect: biological process
Evidence codes: IEA electronic annotation

Genes annotated directly (1):
- CX3CR1 (C-X3-C motif chemokine receptor 1): involved in, IEA
